HAUS complex
Arabidopsis thaliana, Gene Ontology annotations

A protein complex that localizes to interphase centrosomes and to mitotic spindle tubules and regulates mitotic spindle assembly and centrosome integrity; in human, the complex consists of eight subunits, some of which are homologous to subunits of the Drosophila Augmin complex.

Identifier: GO:0070652
Synonyms: HAUS augmin complex
Parent terms: is a microtubule associated complex
Aspect: cellular component
Evidence codes: IBA biological aspect of ancestor; IEA electronic annotation

Genes annotated directly (2):
- AUG4 (HAUS augmin-like complex subunit): part of, IEA; IBA
- AUG7 (nuclear matrix protein): part of, IBA

Genes annotated directly: part of, IEA (5):
AUG5, AUG1, AT2G21980, AUG3, AUG6
